HPO Gene-Disease Associations
Organism: Homo sapiens
Source: Harmonizome
Phenotype-causing gene mutations of human phenotypes from disease knowledgebases

## autophagic vacuoles
The lysosomal-vacuolar pathway has a role in the controlled intracellular digestion of macromolecules such as protein complexes and organelles. This feature refers to the presence of an abnormally increased number of autophagic vacuoles in muscle tissue. (Human Phenotype Ontology, HP_0003736)
Genes: CRYAB, LDB3, TNPO3

## slender forearm bones
Genes: RAB3GAP2

## substantia nigra gliosis
The presence of gliosis in the substantia nigra. (Human Phenotype Ontology, HP_0011960)
Genes: LRRK2, PRKN

## thick skull base
Genes: FLNA, PTH1R

## reduced phenylalanine hydroxylase activity
A reduction in phenylalanine 4-monooxygenase activity. (Human Phenotype Ontology, HP_0005982)
Genes: PAH

## externally rotated/abducted legs
Genes: ACTB, CRTAP, P3H1

## elevated 7-dehydrocholesterol
Elevated 7-dehydrocholesterol levels. (Human Phenotype Ontology, HP_0010569)
Genes: DHCR7

## drowsiness
Excessive daytime sleepiness. (Human Phenotype Ontology, HP_0002329)
Genes: ABCC8, ATP1A2, CACNA1A, HCRT, THRA

## abnormality of phagocytes
An abnormality of phagocytes. (Human Phenotype Ontology, HP_0010977)
Genes: CYBA, CYBB, NCF1, NCF2

## cortical pulverulent cataract
A type of cataract characterized by punctate, dust-like opacities within the cortical region of the lens. (Human Phenotype Ontology, HP_0007780)
Genes: MAF

## fibular duplication
Duplication of the fibula. This may occur as a part of diplopodia (accessory tarsal or metatarsal bone). Diplopodia with double fibula is an extremely rare condition. (Human Phenotype Ontology, HP_0010503)
Genes: MIPOL1

## osteoma
Osteomas are bony growths found most commonly on the skull and mandible; however, they may occur in any bone of the body. Osteomas do not usually cause clinical problems and do not become malignant. (Human Phenotype Ontology, HP_0100246)
Genes: APC, GNAS

## calvarial osteosclerosis
An increase in bone density affecting the calvaria (roof of the skull). (Human Phenotype Ontology, HP_0005450)
Genes: TBCE

## negative nitroblue tetrazolium (nbt) reduction test
In the NBT test, neutrophils change the colorless compound NBT into a compound with a deep blue color. If this test is negative (i.e., no blue color is produced), then this indicates a defect in superoxide-generating NADPH oxidase activity with inability to efficiently kill phagocytized bacteria. (Human Phenotype Ontology, HP_0003203)
Genes: CYBA, CYBB, NCF1, NCF2

## dysplastic testes
Genes: TSPYL1

## mastocytosis
OMIM mapping confirmed by DO. [LS]. (Human Disease Ontology, DOID_350)
Genes: KIT

## endometrial carcinoma
A endometrial cancer that is located_in the tissue lining the uterus. (Human Disease Ontology, DOID_2871)
Genes: CDH1, MSH6, PMS2, PTEN, SDHB

## nonossified fifth metatarsal
The presence of a fifth metatarsal bone that has not undergone ossification at an age when ossification is usually visible. (Human Phenotype Ontology, HP_0008087)
Genes: FLNA

## cough
A sudden, audible expulsion of air from the lungs through a partially closed glottis, preceded by inhalation. (Human Phenotype Ontology, HP_0012735)
Genes: ODAD1, EIF2AK4

## calcific stippling of infantile cartilaginous skeleton
Genes: PEX7

## csf pleocytosis
An increased white blood cell count in the cerebrospinal fluid. (Human Phenotype Ontology, HP_0012229)
Genes: PRF1, RNASEH2A, RNASEH2B, TREX1

## elongated sella turcica
Genes: NOTCH2

## cutaneous leiomyoma
The presence of leiomyoma of the skin. (Human Phenotype Ontology, HP_0007620)
Genes: FH

## abnormality of the arachnoid mater
An abnormality of the Arachnoid mater. (Human Phenotype Ontology, HP_0100700)
Genes: FGFR2, GPSM2, NRAS, OFD1, SHANK3, XPNPEP3

## sunken cheeks
Lack or loss of the soft tissues between the zygomata and mandible. (Human Phenotype Ontology, HP_0009938)
Genes: TUBB4A

## unilateral polymicrogyria
Excessive number of small gyri (convolutions) on the surface of one side of the brain. (Human Phenotype Ontology, HP_0006927)
Genes: TUBB2B

## unerupted tooth
The presence of one or more embedded tooth germs which have failed to erupt. (Human Phenotype Ontology, HP_0000706)
Genes: APC, FGFR1, FLNA, HOXD13, PTH1R

## horizontal ribs
A horizontal (flat) conformation of the ribs, the long curved bones that form the rib cage and normally progressively oblique (slanted) from ribs 1 through 9, then less slanted through rib 12. (Human Phenotype Ontology, HP_0000888)
Genes: COL2A1, NEK1, DYNC2I2

## dissecting aortic aneurysm
Genes: MYH11

## dilatation of the bladder
The presence of a dilated urinary bladder. (Human Phenotype Ontology, HP_0010955)
Genes: ACTG2, AQP2, AVPR2

